Organism: Danio rerio
Source: Gene Ontology annotations
Aspect: biological process
Evidence codes: IBA biological aspect of ancestor; IEA electronic annotation; IMP mutant phenotype; ISS sequence or structural similarity

Genes annotated directly (8):
- arl3b (ARF like GTPase 3b): involved in, ISS
- aurkb (aurora kinase B): acts upstream of or within, IMP PMID:19543364
- chmp4ba (charged multivesicular body protein 4Ba): involved in, ISS
- fbxo5 (F-box protein 5): acts upstream of or within, IMP PMID:20146251
- kif23 (kinesin family member 23): acts upstream of or within, IMP PMID:11842131
- nusap1 (nucleolar and spindle associated protein 1): involved in, IEA; IBA
- snap25a (synaptosome associated protein 25a): acts upstream of or within, IMP PMID:16876784
- spast (spastin): involved in, ISS

Genes annotated directly: involved in, IEA (7):
cep55l, lzts2a, lzts2b, map9, snx9a, snx9b, zfyve26

Genes annotated directly: involved in, IBA (9):
anln, jtb, pdcd6ip, rhocb, rock1, rock2b, rtkna, rtknb, unc119a1

Further genes annotated to more specific terms (6):
- mtmr3 (myotubularin related protein 3)
- mtmr4 (myotubularin related protein 4)
- dchs1b (dachsous cadherin-related 1b)
- chmp4bb (charged multivesicular body protein 4Bb)
- klhdc8b (kelch domain containing 8B)
- iqgap2 (IQ motif containing GTPase activating protein 2)

GO term: mitotic cytokinesis
A cell cycle process that results in the division of the cytoplasm of a cell after mitosis, resulting in the separation of the original cell into two daughter cells.
Identifier: GO:0000281
Synonyms: cytokinesis after mitosis
Parent terms: is a cytoskeleton-dependent cytokinesis; is a mitotic cell cycle process
Child terms with annotated genes: mitotic cytokinetic process (8)
